Organism: Homo sapiens
Source: miEAA, isomiRdb Tissue specific mature

microRNAs (1266):
hsa-miR-5009-5p, hsa-miR-7844-5p, hsa-miR-149-3p, hsa-miR-1911-3p, hsa-miR-6775-3p, hsa-miR-8079, hsa-miR-609, hsa-miR-4311, hsa-miR-4682, hsa-miR-6781-5p, hsa-miR-3919, hsa-miR-1233-3p, hsa-miR-4690-5p, hsa-miR-6791-3p, hsa-miR-5004-5p, hsa-miR-4777-5p, hsa-miR-4644, hsa-miR-5197-5p, hsa-miR-6876-5p, hsa-miR-8056, hsa-miR-7157-5p, hsa-miR-5580-3p, hsa-miR-4999-5p, hsa-miR-3922-5p, hsa-miR-4713-3p,
hsa-miR-4275, hsa-miR-4524a-5p, hsa-miR-548as-3p, hsa-miR-3943, hsa-miR-3655, hsa-miR-1184, hsa-miR-29b-1-5p, hsa-miR-433-5p, hsa-miR-548e-3p, hsa-miR-378i, hsa-miR-8088, hsa-miR-6165, hsa-miR-4660, hsa-miR-135b-3p, hsa-miR-6515-3p, hsa-miR-1237-5p, hsa-miR-6124, hsa-miR-6738-5p, hsa-miR-6854-3p, hsa-miR-4691-5p, hsa-miR-548au-3p, hsa-miR-6721-5p, hsa-miR-3670, hsa-miR-1295b-3p, hsa-miR-4481,
hsa-miR-370-5p, hsa-miR-2054, hsa-miR-1301-5p, hsa-miR-4524b-5p, hsa-miR-4673, hsa-miR-6779-5p, hsa-miR-3134, hsa-miR-7845-5p, hsa-miR-7150, hsa-miR-5089-3p, hsa-miR-6815-3p, hsa-miR-4482-3p, hsa-miR-4747-3p, hsa-miR-3157-5p, hsa-miR-6729-3p, hsa-miR-3115, hsa-miR-3689b-3p, hsa-miR-5589-5p, hsa-miR-8071, hsa-miR-6827-5p, hsa-miR-6871-3p, hsa-miR-4696, hsa-miR-4447, hsa-miR-6504-5p, hsa-miR-488-5p,
hsa-miR-4766-3p, hsa-miR-1193, hsa-miR-3189-5p, hsa-miR-4533, hsa-miR-6769a-3p, hsa-miR-548h-5p, hsa-miR-6799-3p, hsa-miR-4309, hsa-miR-6513-3p, hsa-miR-1266-3p, hsa-miR-1270, hsa-miR-1226-3p, hsa-miR-874-3p, hsa-miR-4636, hsa-miR-7703, hsa-miR-4684-5p, hsa-miR-6751-3p, hsa-miR-6079, hsa-miR-1243, hsa-miR-6782-3p, hsa-miR-6855-3p, hsa-miR-7114-5p, hsa-miR-1273c, hsa-miR-1298-3p, hsa-miR-3116,
hsa-miR-3169, hsa-miR-3973, hsa-miR-6845-5p, hsa-miR-1302, hsa-miR-6848-5p, hsa-miR-325, hsa-miR-5697, hsa-miR-933, hsa-miR-4458, hsa-miR-6835-3p, hsa-miR-3934-3p, hsa-miR-3154, hsa-miR-33b-3p, hsa-miR-1182, hsa-miR-4738-3p, hsa-miR-548t-5p, hsa-miR-7976, hsa-miR-134-3p, hsa-miR-6791-5p, hsa-miR-1278, hsa-miR-6873-5p, hsa-miR-7156-5p, hsa-miR-6503-3p, hsa-miR-4790-3p, hsa-miR-7159-3p,
hsa-miR-5703, hsa-miR-6832-3p, hsa-miR-6765-5p, hsa-miR-6810-3p, hsa-miR-4441, hsa-miR-5090, hsa-miR-1228-3p, hsa-miR-6080, hsa-miR-4668-3p, hsa-miR-7159-5p, hsa-miR-2052, hsa-miR-4267, hsa-miR-6846-3p, hsa-miR-548ao-3p, hsa-miR-4463, hsa-miR-4722-5p, hsa-miR-6131, hsa-miR-4254, hsa-miR-4476, hsa-miR-196a-3p, hsa-miR-3185, hsa-miR-3125, hsa-miR-549a-3p, hsa-miR-6805-5p, hsa-miR-4522,
hsa-miR-3682-3p, hsa-miR-4765, hsa-miR-4306, hsa-miR-3611, hsa-miR-4761-3p, hsa-miR-7843-5p, hsa-miR-4482-5p, hsa-miR-4726-3p, hsa-miR-6733-5p, hsa-miR-520e-3p, hsa-miR-6752-5p, hsa-miR-6841-5p, hsa-miR-6502-3p, hsa-miR-4493, hsa-miR-6817-5p, hsa-miR-4679, hsa-miR-4799-5p, hsa-miR-192-3p, hsa-miR-3124-3p, hsa-miR-6819-3p, hsa-miR-4259, hsa-miR-4726-5p, hsa-miR-4252, hsa-miR-6511b-3p, hsa-miR-6825-5p,
hsa-miR-935, hsa-miR-4734, hsa-miR-628-3p, hsa-miR-6789-3p, hsa-miR-557, hsa-miR-6756-5p, hsa-miR-4699-3p, hsa-miR-548l, hsa-miR-5188, hsa-miR-1208, hsa-miR-454-5p, hsa-miR-4428, hsa-miR-4743-5p, hsa-miR-548ao-5p, hsa-miR-4719, hsa-miR-4302, hsa-miR-3137, hsa-miR-6883-5p, hsa-miR-4288, hsa-miR-605-5p, hsa-miR-6862-3p, hsa-miR-3940-5p, hsa-miR-597-3p, hsa-miR-6086, hsa-miR-339-5p,
hsa-miR-1322, hsa-miR-3186-5p, hsa-miR-4793-5p, hsa-miR-1914-5p, hsa-miR-579-5p, hsa-miR-548w, hsa-miR-5571-5p, hsa-miR-7158-3p, hsa-miR-553, hsa-miR-6806-3p, hsa-miR-6503-5p, hsa-miR-6801-3p, hsa-miR-6726-3p, hsa-miR-1224-5p, hsa-miR-6828-3p, hsa-miR-5692c, hsa-miR-1587, hsa-miR-3667-5p, hsa-miR-548d-5p, hsa-miR-892c-5p, hsa-miR-3672, hsa-miR-668-3p, hsa-miR-4663, hsa-miR-6069, hsa-miR-4743-3p,
hsa-miR-1178-5p, hsa-miR-5572, hsa-miR-6804-3p, hsa-miR-651-5p, hsa-miR-6844, hsa-miR-3663-5p, hsa-miR-4798-3p, hsa-miR-6773-3p, hsa-miR-548ak, hsa-miR-4525, hsa-miR-548c-5p, hsa-miR-7851-3p, hsa-miR-6827-3p, hsa-miR-5091, hsa-miR-5190, hsa-miR-6813-5p, hsa-miR-3140-3p, hsa-miR-5579-5p, hsa-miR-5587-3p, hsa-miR-7155-5p, hsa-miR-326, hsa-miR-298, hsa-miR-219b-3p, hsa-miR-548ay-3p, hsa-miR-6884-3p,
hsa-miR-4650-3p, hsa-miR-6767-3p, hsa-miR-3977, hsa-miR-6757-5p, hsa-miR-224-3p, hsa-miR-4753-3p, hsa-miR-4687-5p, hsa-miR-186-3p, hsa-miR-3175, hsa-miR-6760-3p, hsa-miR-6727-5p, hsa-miR-4764-3p, hsa-miR-135a-3p, hsa-miR-6505-5p, hsa-miR-4274, hsa-miR-4270, hsa-miR-6846-5p, hsa-miR-4691-3p, hsa-miR-19b-2-5p, hsa-miR-6811-3p, hsa-miR-5187-5p, hsa-miR-2115-5p, hsa-miR-4693-3p, hsa-miR-544b, hsa-miR-6793-5p,
hsa-miR-597-5p, hsa-miR-330-3p, hsa-miR-3164, hsa-miR-4802-3p, hsa-miR-6857-3p, hsa-miR-6515-5p, hsa-miR-6741-5p, hsa-miR-4263, hsa-miR-3152-3p, hsa-miR-5706, hsa-miR-7853-5p, hsa-miR-6817-3p, hsa-miR-548ag, hsa-miR-7110-5p, hsa-miR-4664-5p, hsa-miR-4795-5p, hsa-miR-6506-5p, hsa-miR-4723-3p, hsa-miR-6862-5p, hsa-miR-6847-5p, hsa-miR-3660, hsa-miR-6885-3p, hsa-miR-6753-3p, hsa-miR-548av-5p, hsa-miR-6716-5p,
hsa-miR-6828-5p, hsa-miR-6775-5p, hsa-miR-7152-5p, hsa-miR-548o-5p, hsa-miR-4513, hsa-miR-711, hsa-miR-6769a-5p, hsa-miR-6886-5p, hsa-miR-4790-5p, hsa-miR-3140-5p, hsa-miR-26a-2-3p, hsa-miR-7847-3p, hsa-miR-4760-3p, hsa-miR-4303, hsa-miR-4452, hsa-miR-5196-5p, hsa-miR-936, hsa-miR-208a-5p, hsa-miR-3146, hsa-miR-3127-5p, hsa-miR-3935, hsa-miR-4422, hsa-miR-19a-5p, hsa-miR-3714, hsa-miR-4800-5p,
hsa-miR-3167, hsa-miR-548e-5p, hsa-miR-1289, hsa-miR-1305, hsa-miR-3682-5p, hsa-miR-1539, hsa-miR-4780, hsa-miR-188-3p, hsa-miR-4271, hsa-miR-550a-5p, hsa-miR-764, hsa-miR-6126, hsa-miR-6505-3p, hsa-miR-4713-5p, hsa-miR-3126-5p, hsa-miR-4721, hsa-miR-6877-5p, hsa-miR-8081, hsa-miR-4269, hsa-miR-7850-5p, hsa-miR-4317, hsa-miR-4472, hsa-miR-6813-3p, hsa-miR-6715b-5p, hsa-miR-3119,
hsa-miR-7162-3p, hsa-miR-3671, hsa-miR-3143, hsa-miR-4727-5p, hsa-miR-7114-3p, hsa-miR-3200-5p, hsa-miR-6887-3p, hsa-miR-6780b-3p, hsa-miR-4296, hsa-miR-8054, hsa-miR-4704-5p, hsa-miR-548x-3p, hsa-miR-4289, hsa-miR-5094, hsa-miR-4320, hsa-miR-4649-5p, hsa-miR-4327, hsa-miR-4257, hsa-miR-92b-5p, hsa-miR-1913, hsa-miR-2467-5p, hsa-miR-1234-3p, hsa-miR-3664-5p, hsa-miR-3675-3p, hsa-miR-4655-3p,
hsa-miR-548ad-3p, hsa-miR-7156-3p, hsa-miR-4707-5p, hsa-miR-5589-3p, hsa-miR-6732-3p, hsa-miR-6854-5p, hsa-miR-6768-5p, hsa-miR-5583-5p, hsa-miR-3936, hsa-miR-655-5p, hsa-miR-5694, hsa-miR-6826-5p, hsa-miR-4714-5p, hsa-miR-4324, hsa-miR-6511b-5p, hsa-miR-555, hsa-miR-212-3p, hsa-miR-3157-3p, hsa-miR-6780b-5p, hsa-miR-3657, hsa-miR-3177-5p, hsa-miR-6803-3p, hsa-miR-7111-5p, hsa-miR-6859-5p, hsa-miR-1199-3p,
hsa-miR-4791, hsa-miR-3200-3p, hsa-miR-4731-5p, hsa-miR-5584-3p, hsa-miR-6792-5p, hsa-miR-452-3p, hsa-miR-623, hsa-miR-3173-5p, hsa-miR-211-3p, hsa-miR-6722-3p, hsa-miR-4318, hsa-miR-3192-3p, hsa-miR-6763-5p, hsa-miR-4468, hsa-miR-6778-3p, hsa-miR-6884-5p, hsa-miR-155-3p, hsa-miR-7705, hsa-miR-4305, hsa-miR-7162-5p, hsa-miR-6772-3p, hsa-miR-4728-3p, hsa-miR-5585-5p, hsa-miR-617, hsa-miR-8083,
hsa-miR-4676-3p, hsa-miR-548b-3p, hsa-miR-3187-3p, hsa-miR-6851-3p, hsa-miR-6794-3p, hsa-miR-4519, hsa-miR-3166, hsa-miR-1279, hsa-miR-6829-5p, hsa-miR-1250-3p, hsa-miR-6837-3p, hsa-miR-3925-5p, hsa-miR-4540, hsa-miR-619-3p, hsa-miR-6874-3p, hsa-miR-208b-5p, hsa-miR-563, hsa-miR-6501-5p, hsa-miR-3691-5p, hsa-miR-616-3p, hsa-miR-6511a-5p, hsa-miR-4654, hsa-let-7g-3p, hsa-miR-6728-5p, hsa-miR-3201,
hsa-miR-505-5p, hsa-miR-4453, hsa-miR-4312, hsa-miR-8059, hsa-miR-2909, hsa-miR-3612, hsa-miR-6842-3p, hsa-miR-6792-3p, hsa-miR-6771-3p, hsa-miR-3620-3p, hsa-miR-6748-5p, hsa-miR-6127, hsa-miR-6840-3p, hsa-miR-3690, hsa-miR-3651, hsa-miR-6891-3p, hsa-miR-11400, hsa-miR-2053, hsa-miR-6866-3p, hsa-miR-4677-3p, hsa-miR-3614-3p, hsa-miR-4430, hsa-miR-6836-5p, hsa-miR-6133, hsa-miR-4437,
hsa-miR-8052, hsa-miR-662, hsa-miR-497-3p, hsa-miR-6746-3p, hsa-miR-1229-5p, hsa-miR-6877-3p, hsa-miR-3197, hsa-miR-6803-5p, hsa-miR-6825-3p, hsa-miR-5690, hsa-miR-4775, hsa-miR-4480, hsa-miR-181b-3p, hsa-miR-296-5p, hsa-miR-4503, hsa-miR-6889-5p, hsa-miR-410-5p, hsa-miR-624-3p, hsa-miR-4279, hsa-miR-4688, hsa-miR-6507-5p, hsa-miR-30c-1-3p, hsa-miR-150-3p, hsa-miR-1277-5p, hsa-miR-4255,
hsa-miR-3162-5p, hsa-miR-6083, hsa-miR-187-3p, hsa-miR-3941, hsa-miR-3136-5p, hsa-miR-3668, hsa-miR-3650, hsa-miR-6822-5p, hsa-miR-3649, hsa-miR-3622a-5p, hsa-miR-3915, hsa-miR-4671-3p, hsa-miR-5192, hsa-miR-7973, hsa-miR-4425, hsa-miR-4774-3p, hsa-miR-8055, hsa-miR-4667-3p, hsa-miR-4499, hsa-miR-6509-5p, hsa-miR-4511, hsa-miR-5000-5p, hsa-miR-4779, hsa-miR-6856-3p, hsa-miR-450a-1-3p,
hsa-miR-1207-5p, hsa-miR-6869-5p, hsa-miR-146a-3p, hsa-miR-3661, hsa-miR-6499-5p, hsa-miR-6085, hsa-miR-2861, hsa-miR-6861-3p, hsa-miR-1272, hsa-miR-4699-5p, hsa-miR-6821-3p, hsa-miR-383-3p, hsa-miR-3141, hsa-miR-545-5p, hsa-miR-1912-5p, hsa-miR-4426, hsa-miR-4730, hsa-miR-4253, hsa-miR-6718-5p, hsa-miR-6762-3p, hsa-miR-4742-3p, hsa-miR-6754-3p, hsa-miR-656-5p, hsa-miR-3065-3p, hsa-miR-605-3p,
hsa-miR-6814-3p, hsa-miR-219a-1-3p, hsa-miR-6516-5p, hsa-miR-668-5p, hsa-miR-4753-5p, hsa-miR-6778-5p, hsa-miR-5586-5p, hsa-miR-516b-3p, hsa-miR-4638-5p, hsa-miR-922, hsa-miR-598-5p, hsa-miR-6883-3p, hsa-miR-4789-5p, hsa-miR-3975, hsa-miR-3144-5p, hsa-miR-3117-5p, hsa-miR-6843-3p, hsa-miR-5010-3p, hsa-miR-548ae-3p, hsa-miR-1304-3p, hsa-miR-4646-3p, hsa-miR-6734-5p, hsa-miR-1915-3p, hsa-miR-6892-3p, hsa-miR-4771,
hsa-miR-4439, hsa-miR-3118, hsa-miR-4666a-5p, hsa-miR-3187-5p, hsa-miR-4280, hsa-miR-6809-3p, hsa-miR-6500-5p, hsa-miR-4720-3p, hsa-miR-4300, hsa-miR-1343-5p, hsa-miR-6893-3p, hsa-miR-548az-5p, hsa-miR-6834-3p, hsa-miR-3920, hsa-miR-6801-5p, hsa-miR-5739, hsa-miR-551b-5p, hsa-miR-20b-3p, hsa-miR-182-3p, hsa-miR-6802-3p, hsa-miR-3133, hsa-miR-5696, hsa-miR-1207-3p, hsa-miR-6818-3p, hsa-miR-3691-3p,
hsa-miR-4273, hsa-miR-4266, hsa-miR-4701-3p, hsa-miR-466, hsa-miR-6088, hsa-miR-675-5p, hsa-miR-6812-5p, hsa-miR-6833-5p, hsa-miR-3619-5p, hsa-miR-6081, hsa-miR-627-3p, hsa-miR-3161, hsa-miR-548ba, hsa-miR-2116-5p, hsa-miR-203b-3p, hsa-miR-4762-5p, hsa-miR-4325, hsa-miR-556-3p, hsa-miR-2114-3p, hsa-miR-367-5p, hsa-miR-345-3p, hsa-miR-1267, hsa-miR-3912-5p, hsa-miR-4434, hsa-miR-6768-3p,
hsa-miR-4758-5p, hsa-miR-1238-5p, hsa-miR-6754-5p, hsa-miR-4746-5p, hsa-miR-6502-5p, hsa-miR-6870-5p, hsa-miR-204-3p, hsa-miR-924, hsa-miR-4794, hsa-miR-10400-3p, hsa-miR-587, hsa-miR-6793-3p, hsa-miR-5582-3p, hsa-miR-6852-5p, hsa-miR-640, hsa-miR-3158-5p, hsa-miR-5692a, hsa-miR-2276-3p, hsa-miR-4774-5p, hsa-miR-4293, hsa-miR-3198, hsa-miR-4725-3p, hsa-miR-210-5p, hsa-miR-6510-3p, hsa-miR-3679-3p,
hsa-miR-5189-5p, hsa-miR-491-3p, hsa-miR-4457, hsa-miR-4465, hsa-miR-4424, hsa-miR-3130-3p, hsa-miR-7151-5p, hsa-miR-3193, hsa-miR-3680-5p, hsa-miR-4712-5p, hsa-miR-658, hsa-miR-6759-5p, hsa-miR-6738-3p, hsa-miR-187-5p, hsa-miR-3922-3p, hsa-miR-6728-3p, hsa-miR-105-3p, hsa-miR-621, hsa-miR-4728-5p, hsa-miR-6890-5p, hsa-miR-3177-3p, hsa-miR-3129-3p, hsa-miR-2682-5p, hsa-miR-4773, hsa-miR-4724-3p,
hsa-miR-4690-3p, hsa-miR-4478, hsa-miR-5003-5p, hsa-miR-7846-3p, hsa-miR-1912-3p, hsa-miR-1537-5p, hsa-miR-5006-3p, hsa-miR-1206, hsa-miR-3147, hsa-miR-6720-5p, hsa-miR-595, hsa-miR-3912-3p, hsa-miR-6715b-3p, hsa-miR-4477b, hsa-miR-614, hsa-let-7a-2-3p, hsa-miR-6785-3p, hsa-miR-34a-3p, hsa-miR-3605-5p, hsa-miR-4652-5p, hsa-miR-6774-3p, hsa-miR-3617-3p, hsa-miR-1258, hsa-miR-920, hsa-miR-371b-3p,
hsa-miR-664b-3p, hsa-miR-4536-5p, hsa-miR-5088-3p, hsa-miR-938, hsa-miR-1179, hsa-miR-1257, hsa-miR-3199, hsa-miR-4764-5p, hsa-miR-6780a-3p, hsa-miR-103a-2-5p, hsa-miR-6881-3p, hsa-miR-5688, hsa-miR-3171, hsa-miR-4421, hsa-miR-4507, hsa-miR-4697-3p, hsa-miR-513b-3p, hsa-miR-3675-5p, hsa-miR-4736, hsa-miR-3180-3p, hsa-miR-7109-5p, hsa-miR-4658, hsa-miR-4632-5p, hsa-miR-6783-5p, hsa-miR-4322,
hsa-miR-3174, hsa-miR-3135a, hsa-miR-3681-5p, hsa-miR-26a-1-3p, hsa-miR-5088-5p, hsa-miR-4639-5p, hsa-miR-3913-5p, hsa-miR-2467-3p, hsa-miR-4539, hsa-miR-6719-3p, hsa-miR-4436a, hsa-miR-3942-5p, hsa-miR-3184-3p, hsa-miR-583, hsa-miR-4669, hsa-miR-887-5p, hsa-miR-3648, hsa-miR-365b-5p, hsa-miR-3689e, hsa-miR-4294, hsa-miR-3684, hsa-miR-3155b, hsa-miR-4784, hsa-miR-3686, hsa-miR-548ar-3p,
hsa-miR-4477a, hsa-miR-4467, hsa-miR-487b-5p, hsa-miR-6744-5p, hsa-miR-943, hsa-miR-3658, hsa-miR-6514-3p, hsa-miR-1910-5p, hsa-miR-1307-5p, hsa-miR-5684, hsa-miR-3179, hsa-miR-4709-5p, hsa-miR-6757-3p, hsa-miR-1264, hsa-miR-6889-3p, hsa-miR-2276-5p, hsa-miR-3150b-5p, hsa-miR-381-5p, hsa-miR-4750-5p, hsa-miR-1255b-2-3p, hsa-miR-4278, hsa-miR-7111-3p, hsa-miR-4505, hsa-miR-6892-5p, hsa-miR-6816-3p,
hsa-miR-6737-5p, hsa-miR-4725-5p, hsa-miR-4722-3p, hsa-miR-4766-5p, hsa-miR-4770, hsa-miR-3616-5p, hsa-miR-3939, hsa-miR-2681-5p, hsa-miR-128-1-5p, hsa-miR-1225-5p, hsa-let-7f-2-3p, hsa-miR-5191, hsa-miR-3654, hsa-miR-1914-3p, hsa-miR-643, hsa-miR-6736-5p, hsa-miR-6761-3p, hsa-miR-3126-3p, hsa-miR-8053, hsa-miR-4661-5p, hsa-miR-616-5p, hsa-miR-3144-3p, hsa-miR-4251, hsa-miR-4460, hsa-miR-4433b-5p,
hsa-miR-8069, hsa-miR-184, hsa-miR-6784-5p, hsa-miR-651-3p, hsa-miR-4509, hsa-miR-1180-5p, hsa-miR-5586-3p, hsa-miR-6071, hsa-miR-3928-3p, hsa-miR-4781-5p, hsa-miR-5194, hsa-miR-4720-5p, hsa-miR-589-3p, hsa-miR-5008-5p, hsa-miR-889-5p, hsa-miR-7843-3p, hsa-miR-6789-5p, hsa-miR-548bb-5p, hsa-miR-4277, hsa-miR-4449, hsa-miR-548s, hsa-miR-4639-3p, hsa-miR-6755-3p, hsa-miR-181d-3p, hsa-miR-95-5p,
hsa-miR-3186-3p, hsa-miR-3153, hsa-miR-4704-3p, hsa-miR-5006-5p, hsa-miR-2355-5p, hsa-miR-6800-5p, hsa-miR-1537-3p, hsa-miR-205-3p, hsa-miR-6824-5p, hsa-miR-4659a-5p, hsa-miR-4786-5p, hsa-miR-6735-3p, hsa-miR-6736-3p, hsa-miR-6766-5p, hsa-miR-6130, hsa-miR-5001-5p, hsa-miR-8485, hsa-miR-6885-5p, hsa-miR-4515, hsa-miR-1976, hsa-miR-4308, hsa-miR-4310, hsa-miR-4291, hsa-miR-384, hsa-miR-6865-5p,
hsa-miR-4697-5p, hsa-miR-6833-3p, hsa-miR-378b, hsa-miR-4517, hsa-miR-6872-3p, hsa-miR-6831-3p, hsa-miR-2392, hsa-miR-5695, hsa-miR-4700-5p, hsa-miR-2116-3p, hsa-miR-4427, hsa-miR-630, hsa-miR-3064-3p, hsa-miR-4530, hsa-miR-6888-3p, hsa-miR-3613-3p, hsa-miR-4727-3p, hsa-miR-549a-5p, hsa-miR-4672, hsa-miR-5585-3p, hsa-miR-3928-5p, hsa-miR-3646, hsa-miR-6887-5p, hsa-miR-6895-5p, hsa-miR-6128,
hsa-miR-744-3p, hsa-miR-1299, hsa-miR-15a-3p, hsa-miR-3124-5p, hsa-miR-4470, hsa-miR-5687, hsa-miR-3680-3p, hsa-miR-561-5p, hsa-miR-6795-3p, hsa-miR-504-3p, hsa-miR-6851-5p, hsa-miR-1307-3p, hsa-miR-548g-3p, hsa-miR-4769-5p, hsa-miR-6868-3p, hsa-miR-3689d, hsa-miR-7702, hsa-miR-92a-2-5p, hsa-miR-4301, hsa-miR-8076, hsa-miR-3679-5p, hsa-miR-7108-5p, hsa-miR-1908-5p, hsa-miR-33b-5p, hsa-miR-6734-3p,
hsa-miR-1296-3p, hsa-miR-559, hsa-miR-7112-3p, hsa-miR-4647, hsa-miR-432-3p, hsa-miR-4483, hsa-miR-1231, hsa-miR-6842-5p, hsa-miR-6781-3p, hsa-miR-548k, hsa-miR-4319, hsa-miR-4804-5p, hsa-miR-5692b, hsa-miR-1468-3p, hsa-miR-550a-3-5p, hsa-miR-5186, hsa-miR-4701-5p, hsa-miR-6731-3p, hsa-miR-6746-5p, hsa-miR-6800-3p, hsa-miR-6780a-5p, hsa-miR-6755-5p, hsa-miR-5007-3p, hsa-miR-4464, hsa-miR-3907,
hsa-miR-3618, hsa-miR-548an, hsa-miR-4534, hsa-miR-939-5p, hsa-miR-5700, hsa-miR-3909, hsa-miR-4643, hsa-miR-6864-3p, hsa-miR-1287-3p, hsa-miR-5002-5p, hsa-miR-4491, hsa-miR-6506-3p, hsa-miR-6770-3p, hsa-miR-548ab, hsa-miR-3689f, hsa-miR-215-3p, hsa-miR-3910, hsa-miR-4706, hsa-miR-4777-3p, hsa-miR-6872-5p, hsa-miR-4680-3p, hsa-miR-499b-3p, hsa-miR-4495, hsa-miR-556-5p, hsa-miR-4707-3p,
hsa-miR-541-3p, hsa-miR-3667-3p, hsa-miR-6837-5p, hsa-miR-6770-5p, hsa-miR-1252-5p, hsa-miR-6796-3p, hsa-miR-4640-3p, hsa-miR-4641, hsa-miR-2115-3p, hsa-miR-6841-3p, hsa-miR-4652-3p, hsa-miR-4738-5p, hsa-miR-4330, hsa-miR-4431, hsa-miR-5590-5p, hsa-miR-4304, hsa-miR-106a-3p, hsa-miR-4789-3p, hsa-miR-5011-5p, hsa-miR-548al, hsa-miR-1915-5p, hsa-miR-548v, hsa-miR-339-3p, hsa-miR-6798-5p, hsa-miR-3192-5p,
hsa-miR-4504, hsa-miR-3927-5p, hsa-miR-1471, hsa-miR-6830-3p, hsa-miR-4664-3p, hsa-miR-516a-3p, hsa-miR-4462, hsa-miR-6764-3p, hsa-miR-4665-5p, hsa-miR-2355-3p, hsa-miR-3938, hsa-miR-6848-3p, hsa-miR-6761-5p, hsa-miR-3688-5p, hsa-miR-5193, hsa-miR-6078, hsa-miR-3176, hsa-miR-448, hsa-miR-6882-5p, hsa-miR-4742-5p, hsa-miR-6864-5p, hsa-miR-491-5p, hsa-miR-4745-3p, hsa-miR-3689c, hsa-miR-3188,
hsa-miR-6726-5p, hsa-miR-6751-5p, hsa-miR-4733-3p, hsa-miR-6742-5p, hsa-miR-1178-3p, hsa-miR-4695-5p, hsa-miR-92a-1-5p, hsa-miR-6874-5p, hsa-miR-6878-5p, hsa-miR-3683, hsa-miR-196b-3p, hsa-miR-23a-5p, hsa-miR-6788-3p, hsa-miR-5582-5p, hsa-miR-4444, hsa-miR-6740-5p, hsa-miR-6758-5p, hsa-miR-1275, hsa-miR-671-5p, hsa-miR-4518, hsa-miR-363-5p, hsa-miR-4763-3p, hsa-miR-874-5p, hsa-miR-6760-5p, hsa-miR-4694-5p,
hsa-miR-6797-5p, hsa-miR-6516-3p, hsa-miR-4261, hsa-miR-3606-3p, hsa-miR-4471, hsa-miR-4671-5p, hsa-miR-4662a-5p, hsa-miR-6758-3p, hsa-miR-4759, hsa-miR-4659b-5p, hsa-miR-4692, hsa-miR-6807-3p, hsa-miR-1262, hsa-miR-3152-5p, hsa-miR-7154-3p, hsa-miR-7109-3p, hsa-miR-1304-5p, hsa-miR-4498, hsa-miR-96-3p, hsa-miR-6849-5p, hsa-miR-5047, hsa-miR-301a-5p, hsa-miR-4732-5p, hsa-miR-4657, hsa-miR-6720-3p,
hsa-miR-4693-5p, hsa-miR-7157-3p, hsa-miR-4494, hsa-miR-4473, hsa-miR-4456, hsa-miR-412-3p, hsa-miR-5702, hsa-miR-7152-3p, hsa-miR-4744, hsa-miR-1205, hsa-miR-8082, hsa-miR-4429, hsa-miR-197-5p, hsa-miR-4747-5p, hsa-miR-558, hsa-miR-561-3p, hsa-miR-4655-5p, hsa-miR-4689, hsa-miR-6739-3p, hsa-miR-3689b-5p, hsa-miR-676-3p, hsa-miR-6876-3p, hsa-miR-3677-5p, hsa-miR-3685, hsa-miR-4642,
hsa-miR-6882-3p, hsa-miR-3678-3p, hsa-miR-1276, hsa-miR-16-1-3p, hsa-miR-1202, hsa-miR-6894-5p, hsa-miR-670-3p, hsa-miR-5195-3p, hsa-miR-6771-5p, hsa-miR-6799-5p, hsa-miR-6819-5p, hsa-miR-3128, hsa-miR-1288-3p, hsa-miR-1247-3p, hsa-miR-3149, hsa-miR-6857-5p, hsa-miR-1909-5p, hsa-miR-8084, hsa-miR-6777-3p, hsa-miR-4667-5p, hsa-miR-4520-5p, hsa-miR-1251-3p, hsa-miR-6880-5p, hsa-miR-1237-3p, hsa-miR-5004-3p,
hsa-miR-5682, hsa-miR-6737-3p, hsa-miR-6513-5p, hsa-miR-548am-5p, hsa-miR-5197-3p, hsa-miR-7106-5p, hsa-miR-3619-3p, hsa-miR-6794-5p, hsa-miR-1303, hsa-miR-4801, hsa-miR-450a-2-3p, hsa-miR-3692-3p, hsa-miR-3132, hsa-miR-8078, hsa-miR-7106-3p, hsa-miR-4769-3p, hsa-miR-1225-3p, hsa-miR-5010-5p, hsa-miR-765, hsa-miR-1250-5p, hsa-miR-6134, hsa-miR-6870-3p, hsa-miR-449b-3p, hsa-miR-759, hsa-miR-7515,
hsa-miR-3689a-5p, hsa-miR-6764-5p, hsa-miR-3127-3p, hsa-miR-6808-5p, hsa-miR-374b-3p, hsa-miR-3191-3p, hsa-miR-548aw, hsa-miR-6835-5p, hsa-miR-4662a-3p, hsa-miR-6873-3p, hsa-miR-1200, hsa-miR-1538, hsa-miR-1843, hsa-miR-6875-5p, hsa-miR-6769b-3p, hsa-miR-4798-5p, hsa-miR-1273h-5p, hsa-miR-572, hsa-miR-1324, hsa-miR-4632-3p, hsa-miR-4265, hsa-miR-7153-5p, hsa-miR-6832-5p, hsa-miR-6735-5p, hsa-miR-6774-5p,
hsa-miR-548m, hsa-miR-6499-3p, hsa-miR-520g-5p, hsa-miR-1226-5p, hsa-miR-1236-3p, hsa-miR-6776-3p, hsa-miR-3978, hsa-miR-4703-5p, hsa-miR-3145-5p, hsa-miR-6888-5p, hsa-miR-7974, hsa-miR-147b-3p, hsa-miR-4772-5p, hsa-miR-218-1-3p, hsa-miR-6741-3p, hsa-miR-876-3p, hsa-miR-4796-5p, hsa-miR-502-5p, hsa-miR-6501-3p, hsa-miR-4786-3p, hsa-miR-648, hsa-miR-1287-5p, hsa-miR-2114-5p, hsa-miR-4283, hsa-miR-1244,
hsa-miR-6750-5p, hsa-miR-6500-3p, hsa-miR-6514-5p, hsa-miR-2681-3p, hsa-miR-4474-3p, hsa-miR-6508-5p, hsa-miR-7160-3p, hsa-miR-3165, hsa-miR-302e, hsa-miR-4731-3p, hsa-miR-4438, hsa-miR-6787-3p, hsa-miR-4484, hsa-miR-4329, hsa-miR-5001-3p, hsa-miR-5689, hsa-miR-4761-5p, hsa-miR-659-5p, hsa-miR-4535, hsa-miR-4282, hsa-miR-1298-5p, hsa-miR-6772-5p, hsa-miR-4487, hsa-miR-4506, hsa-miR-500b-3p,
hsa-miR-5584-5p, hsa-miR-7161-3p, hsa-miR-6890-3p, hsa-miR-6811-5p, hsa-miR-6766-3p, hsa-miR-6722-5p, hsa-miR-3606-5p, hsa-miR-3926, hsa-miR-4486, hsa-miR-5691, hsa-miR-5685, hsa-miR-1909-3p, hsa-miR-23c, hsa-miR-4795-3p, hsa-miR-3934-5p, hsa-miR-6132, hsa-miR-4500, hsa-miR-3131, hsa-miR-3163, hsa-miR-548j-3p, hsa-miR-4423-3p, hsa-miR-1468-5p, hsa-miR-579-3p, hsa-miR-365a-5p, hsa-miR-3155a,
hsa-miR-3138, hsa-miR-5704, hsa-miR-548au-5p, hsa-miR-3713, hsa-miR-4781-3p, hsa-miR-4648, hsa-miR-8068, hsa-miR-6852-3p, hsa-miR-593-5p, hsa-miR-8080, hsa-miR-4723-5p, hsa-miR-657, hsa-miR-4435, hsa-miR-4788, hsa-miR-3917, hsa-miR-1291, hsa-miR-1273h-3p, hsa-miR-6809-5p, hsa-miR-4729, hsa-miR-6821-5p, hsa-miR-548i, hsa-miR-378h, hsa-miR-4537, hsa-miR-6838-3p, hsa-miR-6849-3p,
hsa-miR-612, hsa-miR-4670-5p, hsa-miR-3937, hsa-miR-4501, hsa-miR-6750-3p, hsa-miR-4295, hsa-miR-4489, hsa-miR-4538, hsa-miR-4778-3p, hsa-miR-6878-3p, hsa-miR-4678, hsa-miR-371b-5p, hsa-miR-5009-3p, hsa-miR-6733-3p, hsa-miR-4423-5p, hsa-miR-6802-5p

microRNA set: cerebrospinal fluid specific
